Relations of Homo sapiens PPP1R3D in MSigDB transcription factor motif sets, through Pathway Commons

PPP1R3D has its expression controlled by AR; CEBPA; CEBPB; E4F1; GATA4; IL10; MEF2A; MEIS1; OR5I1; PAX3; REPIN1; SP1; TFAP4; TGIF1.